microRNA set: peptidyl-L-cysteine S-palmitoylation (GO:0018230)
Species: Homo sapiens
Database: miEAA, GO Annotations indirect mature

microRNAs (489):
hsa-miR-4659b-3p, hsa-miR-7703, hsa-miR-6512-3p, hsa-miR-3158-5p, hsa-miR-6129, hsa-miR-4252, hsa-miR-6130, hsa-miR-1227-3p, hsa-miR-132-3p, hsa-miR-3689d, hsa-miR-155-3p, hsa-miR-1285-5p, hsa-miR-466, hsa-miR-6086, hsa-miR-766-5p, hsa-miR-8054, hsa-miR-20b-5p, hsa-miR-3185, hsa-miR-6869-5p, hsa-miR-6757-5p, hsa-miR-203a-5p, hsa-miR-4284, hsa-miR-514b-5p, hsa-miR-4460, hsa-miR-519e-5p,
hsa-miR-4670-3p, hsa-miR-545-3p, hsa-miR-6511b-3p, hsa-miR-1229-3p, hsa-miR-6867-5p, hsa-miR-221-5p, hsa-miR-4455, hsa-miR-589-3p, hsa-miR-4780, hsa-miR-374c-5p, hsa-miR-7854-3p, hsa-miR-548y, hsa-miR-6885-3p, hsa-miR-7110-5p, hsa-miR-4465, hsa-miR-6724-5p, hsa-miR-377-5p, hsa-miR-4662a-5p, hsa-miR-29b-3p, hsa-miR-4686, hsa-miR-1913, hsa-miR-3140-3p, hsa-miR-5694, hsa-miR-6773-5p, hsa-miR-4799-3p,
hsa-miR-6794-3p, hsa-miR-5697, hsa-miR-25-5p, hsa-miR-657, hsa-miR-6864-3p, hsa-miR-3126-5p, hsa-miR-541-5p, hsa-miR-199b-5p, hsa-miR-7977, hsa-miR-5682, hsa-miR-7154-3p, hsa-miR-148b-3p, hsa-miR-6890-3p, hsa-miR-3194-3p, hsa-miR-361-3p, hsa-miR-215-5p, hsa-miR-362-3p, hsa-miR-5006-3p, hsa-miR-578, hsa-miR-451b, hsa-miR-548f-5p, hsa-miR-497-3p, hsa-miR-3913-5p, hsa-miR-137-3p, hsa-miR-297,
hsa-miR-329-3p, hsa-miR-20a-5p, hsa-miR-520a-5p, hsa-miR-4713-5p, hsa-miR-548x-5p, hsa-miR-6887-5p, hsa-miR-4325, hsa-miR-487a-3p, hsa-miR-943, hsa-miR-7157-5p, hsa-miR-5691, hsa-miR-1226-5p, hsa-miR-2276-5p, hsa-miR-199a-3p, hsa-miR-3926, hsa-miR-4329, hsa-miR-4728-5p, hsa-miR-4435, hsa-miR-30c-1-3p, hsa-miR-1178-3p, hsa-miR-4789-3p, hsa-miR-584-5p, hsa-miR-130b-3p, hsa-miR-29a-3p, hsa-miR-5187-3p,
hsa-miR-6760-5p, hsa-miR-1322, hsa-miR-519b-3p, hsa-miR-6867-3p, hsa-miR-1185-2-3p, hsa-miR-4774-3p, hsa-miR-4313, hsa-miR-19b-3p, hsa-miR-191-5p, hsa-miR-106a-5p, hsa-miR-548au-5p, hsa-miR-6892-3p, hsa-miR-19b-1-5p, hsa-miR-302f, hsa-miR-16-5p, hsa-miR-204-5p, hsa-miR-671-5p, hsa-miR-1468-3p, hsa-miR-3665, hsa-miR-5186, hsa-miR-106b-5p, hsa-miR-548ap-5p, hsa-miR-30a-5p, hsa-miR-4666a-5p, hsa-miR-6832-3p,
hsa-miR-1271-3p, hsa-miR-98-5p, hsa-miR-548aw, hsa-miR-6785-5p, hsa-let-7f-2-3p, hsa-miR-8073, hsa-miR-449c-5p, hsa-miR-3672, hsa-miR-4302, hsa-miR-26a-5p, hsa-miR-25-3p, hsa-miR-4726-3p, hsa-miR-519a-3p, hsa-miR-101-3p, hsa-miR-32-5p, hsa-miR-6784-3p, hsa-miR-500a-5p, hsa-miR-4797-5p, hsa-miR-1184, hsa-miR-629-3p, hsa-miR-3972, hsa-miR-6727-3p, hsa-miR-30c-5p, hsa-miR-5699-5p, hsa-miR-383-3p,
hsa-miR-655-3p, hsa-miR-550b-2-5p, hsa-miR-136-5p, hsa-miR-1910-3p, hsa-miR-6883-5p, hsa-miR-198, hsa-miR-3127-3p, hsa-miR-4452, hsa-miR-548c-3p, hsa-miR-330-5p, hsa-miR-3944-5p, hsa-miR-4744, hsa-miR-181b-5p, hsa-miR-375-3p, hsa-miR-588, hsa-miR-17-5p, hsa-miR-1277-5p, hsa-miR-124-3p, hsa-miR-487a-5p, hsa-miR-5571-5p, hsa-miR-197-3p, hsa-miR-192-5p, hsa-miR-548ad-5p, hsa-miR-642b-5p, hsa-miR-7-5p,
hsa-miR-665, hsa-miR-216b-5p, hsa-miR-4711-3p, hsa-miR-4775, hsa-miR-548ar-5p, hsa-miR-4287, hsa-miR-4324, hsa-miR-31-5p, hsa-miR-205-3p, hsa-miR-6747-3p, hsa-miR-766-3p, hsa-miR-181c-5p, hsa-miR-16-1-3p, hsa-miR-5588-5p, hsa-miR-30e-5p, hsa-miR-525-5p, hsa-miR-4717-3p, hsa-miR-3177-5p, hsa-miR-1537-3p, hsa-miR-4722-3p, hsa-miR-409-5p, hsa-miR-6720-5p, hsa-miR-519d-5p, hsa-miR-548av-5p, hsa-miR-8079,
hsa-miR-107, hsa-miR-4478, hsa-miR-1912-3p, hsa-miR-7110-3p, hsa-miR-3194-5p, hsa-miR-8059, hsa-miR-769-5p, hsa-miR-6875-3p, hsa-miR-765, hsa-miR-34b-5p, hsa-miR-3122, hsa-miR-548k, hsa-miR-7162-3p, hsa-miR-873-5p, hsa-miR-548ab, hsa-miR-6782-3p, hsa-miR-6499-3p, hsa-miR-548w, hsa-miR-6893-5p, hsa-miR-1304-3p, hsa-miR-4755-5p, hsa-miR-363-3p, hsa-miR-223-5p, hsa-miR-888-5p, hsa-miR-548g-5p,
hsa-miR-6516-5p, hsa-miR-383-5p, hsa-miR-1295b-5p, hsa-miR-140-5p, hsa-miR-4786-5p, hsa-miR-3128, hsa-miR-548s, hsa-miR-3130-5p, hsa-miR-4736, hsa-miR-181a-5p, hsa-miR-2682-5p, hsa-miR-5685, hsa-miR-4747-5p, hsa-miR-4433b-5p, hsa-miR-216b-3p, hsa-miR-6506-5p, hsa-miR-148a-3p, hsa-miR-7113-3p, hsa-miR-548d-5p, hsa-miR-4680-5p, hsa-miR-451a, hsa-miR-6805-3p, hsa-miR-208b-5p, hsa-miR-526b-3p, hsa-miR-550a-3-5p,
hsa-miR-324-3p, hsa-miR-582-5p, hsa-miR-1245a, hsa-miR-4720-5p, hsa-miR-544b, hsa-miR-4758-3p, hsa-miR-548am-5p, hsa-miR-3606-5p, hsa-miR-6888-3p, hsa-miR-1236-3p, hsa-miR-5006-5p, hsa-miR-338-5p, hsa-miR-1205, hsa-miR-4695-5p, hsa-miR-567, hsa-miR-19a-3p, hsa-miR-4712-5p, hsa-miR-149-3p, hsa-miR-8055, hsa-miR-500b-3p, hsa-miR-587, hsa-miR-7160-5p, hsa-miR-17-3p, hsa-miR-585-5p, hsa-miR-759,
hsa-miR-6833-3p, hsa-miR-642a-5p, hsa-miR-648, hsa-miR-4482-5p, hsa-miR-562, hsa-miR-6880-5p, hsa-miR-455-3p, hsa-miR-6845-3p, hsa-miR-3941, hsa-miR-1976, hsa-miR-3189-5p, hsa-miR-7112-5p, hsa-miR-6133, hsa-miR-940, hsa-miR-1279, hsa-miR-6795-5p, hsa-miR-6868-5p, hsa-miR-3160-5p, hsa-miR-5089-5p, hsa-miR-6871-3p, hsa-miR-6842-5p, hsa-miR-6134, hsa-miR-93-5p, hsa-miR-3650, hsa-miR-603,
hsa-miR-5581-3p, hsa-miR-6734-5p, hsa-miR-4423-3p, hsa-miR-342-3p, hsa-miR-32-3p, hsa-miR-4443, hsa-miR-4803, hsa-miR-298, hsa-miR-922, hsa-miR-8485, hsa-miR-6862-3p, hsa-miR-550a-5p, hsa-miR-661, hsa-miR-4279, hsa-miR-4639-5p, hsa-miR-3116, hsa-miR-877-3p, hsa-miR-519d-3p, hsa-miR-203b-5p, hsa-miR-885-3p, hsa-miR-3152-5p, hsa-miR-507, hsa-miR-211-5p, hsa-miR-7847-3p, hsa-miR-4635,
hsa-miR-6873-3p, hsa-miR-548as-5p, hsa-miR-140-3p, hsa-miR-513c-5p, hsa-miR-196a-3p, hsa-miR-557, hsa-miR-6798-3p, hsa-miR-1226-3p, hsa-miR-1200, hsa-miR-4701-5p, hsa-miR-122-3p, hsa-miR-186-5p, hsa-miR-6780b-3p, hsa-miR-548ae-5p, hsa-miR-6829-3p, hsa-miR-143-5p, hsa-miR-6511b-5p, hsa-miR-199a-5p, hsa-miR-4659a-3p, hsa-miR-4537, hsa-miR-6840-3p, hsa-miR-4471, hsa-miR-29c-3p, hsa-miR-660-3p, hsa-miR-4510,
hsa-miR-6511a-5p, hsa-miR-450a-1-3p, hsa-miR-6511a-3p, hsa-miR-1297, hsa-miR-3187-3p, hsa-miR-4685-3p, hsa-miR-559, hsa-miR-4672, hsa-miR-6872-3p, hsa-miR-623, hsa-miR-615-3p, hsa-miR-1294, hsa-miR-4480, hsa-miR-655-5p, hsa-miR-7153-3p, hsa-miR-548c-5p, hsa-miR-6718-5p, hsa-miR-181d-5p, hsa-miR-487b-5p, hsa-miR-3929, hsa-miR-676-5p, hsa-miR-4251, hsa-miR-6834-5p, hsa-miR-548a-5p, hsa-miR-8064,
hsa-miR-548l, hsa-miR-6809-5p, hsa-miR-619-5p, hsa-miR-744-3p, hsa-miR-376c-3p, hsa-miR-758-5p, hsa-miR-125a-5p, hsa-miR-6894-5p, hsa-miR-6761-5p, hsa-miR-3529-3p, hsa-miR-24-3p, hsa-miR-4639-3p, hsa-miR-493-5p, hsa-miR-548j-5p, hsa-miR-6851-5p, hsa-miR-526b-5p, hsa-miR-548aj-5p, hsa-miR-548o-5p, hsa-miR-6736-3p, hsa-miR-760, hsa-miR-548b-5p, hsa-miR-4523, hsa-miR-4762-3p, hsa-miR-548h-5p, hsa-miR-377-3p,
hsa-miR-26b-5p, hsa-miR-338-3p, hsa-miR-134-5p, hsa-miR-4724-5p, hsa-miR-3662, hsa-miR-4768-5p, hsa-miR-486-5p, hsa-miR-4793-3p, hsa-miR-6799-5p, hsa-miR-498-5p, hsa-miR-3162-5p, hsa-miR-6822-3p, hsa-miR-548ay-5p, hsa-miR-7843-3p, hsa-miR-770-5p, hsa-miR-144-3p, hsa-miR-548aq-5p, hsa-miR-296-5p, hsa-miR-548ak, hsa-miR-4646-3p, hsa-miR-30c-2-3p, hsa-miR-887-5p, hsa-miR-208a-5p, hsa-miR-3646, hsa-miR-4640-3p,
hsa-miR-335-5p, hsa-miR-574-5p, hsa-miR-5196-5p, hsa-miR-337-3p, hsa-miR-4690-3p, hsa-miR-3120-5p, hsa-miR-30d-5p, hsa-miR-4262, hsa-miR-4310, hsa-miR-6875-5p, hsa-miR-6788-5p, hsa-miR-6808-5p, hsa-miR-6771-3p, hsa-miR-936, hsa-miR-154-3p, hsa-miR-218-2-3p, hsa-miR-3129-5p, hsa-miR-4539, hsa-miR-367-3p, hsa-miR-222-5p, hsa-miR-129-5p, hsa-miR-6515-5p, hsa-miR-30b-5p, hsa-miR-7106-5p, hsa-miR-625-5p,
hsa-miR-92a-3p, hsa-miR-633, hsa-miR-4710, hsa-miR-6859-3p, hsa-miR-92b-3p, hsa-miR-8063, hsa-miR-6791-3p, hsa-miR-6811-5p, hsa-miR-6752-5p, hsa-miR-452-3p, hsa-miR-548i, hsa-miR-152-3p, hsa-miR-6747-5p, hsa-miR-199b-3p, hsa-miR-127-5p, hsa-miR-202-5p, hsa-miR-508-5p, hsa-miR-6768-3p, hsa-miR-8057, hsa-miR-1202, hsa-miR-4668-3p, hsa-miR-1-3p, hsa-miR-6504-3p, hsa-miR-192-3p, hsa-miR-6513-5p,
hsa-miR-658, hsa-miR-125a-3p, hsa-miR-6817-3p, hsa-miR-4524a-3p, hsa-miR-519c-3p, hsa-miR-4469, hsa-miR-511-3p, hsa-miR-4303, hsa-miR-6756-3p, hsa-miR-548bb-5p, hsa-miR-6127, hsa-miR-1185-1-3p, hsa-miR-515-5p, hsa-miR-1247-3p
